Organism: Canis lupus familiaris
Source: Gene Ontology annotations
Aspect: biological process
Evidence codes: IBA biological aspect of ancestor; IEA electronic annotation

Genes annotated directly (2):
- NRDE2 (NRDE-2, necessary for RNA interference, domain containing): involved in, IBA; IEA
- ZNFX1 (zinc finger NFX1-type containing 1): involved in, IBA; IEA

Genes annotated directly: involved in, IEA (6):
EZH2, A0A8I3PKA5, SPEN, DNMT3A, HNRNPK, ARB2A

Further genes annotated to more specific terms (8):
- C19orf84
- DNMT3L (DNA methyltransferase 3 like)
- FKBP6 (FKBP prolyl isomerase family member 6 (inactive))
- PIWIL2 (piwi like RNA-mediated gene silencing 2)
- SPOCD1 (SPOC domain containing 1)
- TDRD1 (tudor domain containing 1)
- TDRD5 (tudor domain containing 5)
- TDRD9 (tudor domain containing 9)

GO term: regulatory ncRNA-mediated heterochromatin formation
A heterochromatin formation-based gene silencing process mediated by a regulatory non-coding RNA molecule that occur before the beginning of trancription.
Identifier: GO:0031048
Synonyms: ncRNA-mediated heterochromatin formation; RNA interference-like chromatin silencing; RNA-dependent heterochromatin formation; RNA-mediated chromatin silencing; RNA-mediated transcriptional silencing; RNAi-directed chromatin silencing
Parent terms: is a regulatory ncRNA-mediated gene silencing; is a heterochromatin formation
Child terms with annotated genes: piRNA-mediated heterochromatin formation (9)
